Dry Hair
Homo sapiens, Harmonizome dataset DisGeNET Gene-Phenotype Associations

Hair that lacks the lustre (shine or gleam) of normal hair. (Human Phenotype Ontology, HP_0011359)

Link: https://www.disgenet.org/browser/0/1/0/C0277960
Set type: phenotype
Association: gene-phenotype associations curated from genetic association studies
Measurement: genetic association by data aggregation from genome-wide association and other genetic association studies

Genes (12):
- ERCC6 (ERCC excision repair 6, chromatin remodeling factor)
- GJA1 (gap junction protein alpha 1)
- ASL (argininosuccinate lyase)
- ARID1B (AT-rich interaction domain 1B)
- WNT10A (Wnt family member 10A)
- BCS1L (BCS1 ubiquinol-cytochrome c reductase complex chaperone)
- KRT17 (keratin 17)
- RPL21 (ribosomal protein L21)
- PQBP1 (polyglutamine binding protein 1)
- ERCC8 (ERCC excision repair 8, CSA ubiquitin ligase complex subunit)
- PADI3 (peptidyl arginine deiminase 3)
- KRT74 (keratin 74)
